oxysterol binding
Gallus gallus, Gene Ontology annotations

Binding to oxysterol, an oxidized form of cholesterol.

Identifier: GO:0008142
Parent terms: is a sterol binding
Aspect: molecular function
Evidence codes: IBA biological aspect of ancestor; IEA electronic annotation; ISS sequence or structural similarity

Genes annotated directly (6):
- INSIG1 (insulin induced gene 1): enables, IEA; ISS
- RORC (RAR related orphan receptor C): enables, IBA
- SMO (smoothened, frizzled class receptor): enables, IEA; ISS
- A0A8V0XN35: enables, IEA; IBA
- INSIG2 (insulin induced gene 2): enables, IEA; ISS
- LOC121107540 (RAR related orphan receptor C): enables, IBA

Genes annotated directly: enables, IEA (9):
CAV1 GAS1 GPR141 LOC100858944 LOC101748775 LOC114977882 LOC431250 TMEM199 TMEM97
